# glycerol catabolic process

Organism: Schizosaccharomyces pombe
Source: Gene Ontology annotations
Aspect: biological process
Evidence codes: IBA biological aspect of ancestor; IDA direct assay; IEA electronic annotation; IMP mutant phenotype

The chemical reactions and pathways resulting in the breakdown of glycerol, 1,2,3-propanetriol, a sweet, hygroscopic, viscous liquid, widely distributed in nature as a constituent of many lipids.

Genes annotated directly (4):
- dak1 (dihydroxyacetone kinase Dak1): involved in, IDA PMID:10091325; IBA
- dak2 (dihydroxyacetone kinase Dak2): involved in, IBA
- gld1 (glycerol dehydrogenase Gld1): involved in, IMP (part of cellular response to glucose starvation) PMID:20396879
- gut2 (glycerol-3-phosphate dehydrogenase Gut2): involved in, IEA

Identifier: GO:0019563
Synonyms: glycerol breakdown; glycerol catabolism; glycerol degradation
Parent terms: is a glycerol metabolic process; is a alditol catabolic process
Child terms with annotated genes: anaerobic glycerol catabolic process (3)
